ascus membrane
Schizosaccharomyces pombe, Gene Ontology annotations

A double layer of lipid molecules that surrounds an ascus, a capsule containing the sexual spores in some fungi.

Identifier: GO:0036362
Parent terms: is a membrane
Aspect: cellular component
Evidence codes: IDA direct assay

Genes annotated directly (2):
- mok14 (spore wall alpha-1,4-glucan synthase, meiotic Mok14): is active in, IDA PMID:16420355
- pil1 (lipid binding protein Pil1): is active in, IDA PMID:21900489
